GO term: regulation of metanephros size
Species: Rattus norvegicus
Database: Gene Ontology annotations
Description: Any process that modulates the size of a metanephric kidney.
Identifier: GO:0035566
Synonyms: regulation of metanephric kidney size
Parent terms: is a regulation of kidney size; part of metanephros morphogenesis
Aspect: biological process
Evidence codes: ISO sequence orthology

Genes annotated directly (2):
- Agtr2 (angiotensin II receptor, type 2): involved in, ISO
- Pax2 (paired box 2): involved in, ISO
